endocrine gland (part 3 of 3)
Homo sapiens, TISSUES (Jensen lab), knowledge channel; confidence from 1 to 5

Any of various glands producing hormonal secretions that pass directly into the bloodstream. The endocrine glands include the thyroid, parathyroids, anterior and posterior pituitary, pancreas, adrenals, pineal, and gonads.

Identifier: BTO:0001488
Parent terms: is a gland
Child terms with annotated genes: adrenal gland (195); male reproductive gland (4122); female reproductive gland (4617); digestive gland (5383); hypothalamus (115); lymph node (232); parathyroid gland (8); pineal gland (4); hypophysis (157); thymus (444); thyroid gland (152)
Aspect: BrendaTissueOBO

Genes annotated directly: confidence 4, UniProtKB-RC, continued:
FBP1, RNF168, CLDN9, ZNF304, ARHGEF10L, EFNB1, S100Z, PTPN6, BSCL2, MCF2, RPS23, DPH5, G3BP1, RPAP1, ADAM33, CNNM3, CYP4F2, RUFY1, SLC22A16, PLAAT4, SSBP1, PYCARD, METTL4, DHRS4, ARHGAP23,
ZNF688, LRRC17, MRPL36, AVEN, FNTB, AKR1B10, AMT, KLHL12, TMEM231, TMEM106A, LRG1, PRDX3, DISP1, EQTN, HS3ST3A1, SDE2, CPO, PI4K2B, MTIF2, TRIM17, FGF8, CARMIL1, ICE2, SERINC1, EFCAB6,
SLC35D1, HOXB13, ZNF300, TMEM230, PLGRKT, SPEF2, LINC02912, ATP5MC1, ADD1, CCBE1, GTPBP4, DIO1, ADAMTSL4, FAM169A, SLC25A19, INSR, BTBD7, ENO3, CACNA2D2, PMFBP1, WASHC3, OPN3, ADIPOR2, SLC25A33, SERPINA10,
EDNRB, S1PR5, TMEM63C, ACSL1, NRP1, SOX4, ZNF14, JPT2, GGT2P, KCNJ11, KLK11, MEF2B, FOXR2, RUBCN, SRXN1, FUT7, FYB1, RASA3, SUOX, FGF22, ATRN, FMO1, NR4A2, PSMD14, TEX12,
SRD5A3, EEF2, GAK, KLHDC3, SPA17, DGCR8, DCP1B, SDF2L1, AAMP, HSD17B4, MICALL1, RPL37A, OGDHL, FAIM, PALB2, RET, SERPINB3, GNE, MAMDC4, APPBP2, TENT2, FAM9C, PGM3, RCE1, HIBADH,
ANKRD27, H4C12, AGTR1, BNIP1, AIFM1, SORBS2, PLEKHA8, TNFRSF6B, AGPAT3, NFYA, STXBP5, TREX1, ZNF264, SULF1, NOS2, SOX7, EPRS1, TACC2, BBS5, NECAP2, ROGDI, USP33, NOX5, TARS2, PLAAT3,
ZPLD1, UVSSA, ZKSCAN1, CCNYL1, SLC38A9, SHC4, RPN1, GPR171, ARID3B, ZCCHC3, L2HGDH, OR5H14, SPTLC2, PAXIP1, FES, AP3M1, SLCO2A1, GLS, SHISA2, PTER, FANCM, LARP1B, CD7, IFIH1, GJA4,
ALYREF, ZNF568, ADAM2, TOM1L2, SLPI, DYNC1H1, ARHGAP22, EIF4B, SRRM2, C1QTNF9B, DUOX1, SMARCC2, PGM2L1, MRPL44, TFPI, PDLIM7, COX8A, DPPA4, TSPAN1, PASK, STS, PPP3CA, KRT76, APOH, NDUFA2,
TPCN2, TBL1X, WDR59, ASIC4, SERPINA7, TMEM192, CDC42, MRTO4, DENND1C, BCAS3, FBXO3, ARSA, KLHL15, ISY1, SYCP2, CCL16, BRS3, MARK3, ELAC2, SYCE3, TJP2, TLN2, VPS72, MNT, RPP38,
OR9K2, OCIAD2, SLC1A6, PSMD13, CHAC1, BBS4, SPMIP6, SPATA18, MAP3K5, ELF1, CFAP298, KLF11, LGALS8, ATAD1, CDH6, FBXO9, KIFAP3, MED6, NIT1, RPS6KA3, POTEE, ZNF696, POFUT4, MICU2, P3H1,
DHX29, ACTC1, ARSD, BSG, FERMT2, TMEM135, M6PR, CXCL11, RAB39B, HES6, RAG2, MAP4K4, PTTG1IP, OR52E8, IGFBP2, ZNF326, PRKCZ, TXNDC9, MFAP5, PPIP5K2, EIF5AL1, SIGLEC15, RNF170, DNAJB9, VRK3,
AGRN, TP53TG5, ADD3, TMEM127, ARFGAP2, CD55, FDFT1, MRPS5, SCML4, ATP6V1H, CHST9, PKN3, IYD, NAP1L1, ENSA, SH3D19, PSD3, MTFR1L, RGS10, DLG3, BIRC6, RPL19, MSANTD4, MYCT1, ZFAND4,
DHCR7, GRK5, ATP12A, TACO1, PA2G4, RRAGC, COMMD7, BDH2, YWHAZ, LAMB4, POGLUT3, KASH5, SLC29A1, SUN5, AHNAK2, CYP19A1, MAP2, ARL3, BUD13, DYRK1A, OR2Z1, CDC25B, TSSK2, CPNE2, SLC2A13,
TMEM198, TFE3, DST, HDHD2, LIPC, ELP6, ANKH, RIMS2, PKLR, SMARCE1, LYZL1, SYT8, ELMO3, DOCK8, EXD1, IL18, ZNF181, IL20, DMTF1, EML4, ADGRF2P, ATP2C1, MEF2A, ZNF17, YIPF5,
FMO5, ASCC1, SMARCA2, RPS25, EDEM2, FDX1, OR9A4, SERPIND1, ZNF479, UGT8, ASPDH, GGA2, TRIM35, XRN1, POLR2A, SLC38A12, RNF169, CHTOP, CCDC25, MAP4K5, VIL1, NOL9, FOXM1, RSPRY1, PHACTR2,
ZNF787, THRA, HABP4, SMPD3, PSMD4, RNF111, OR4D1, AMBP, IL32, HPD, PRDX2, DEPDC5, FHIP1B, ACACB, STX5, GMCL1, EP300, CCL19, CD68, WWC1, ZNG1E, SBNO2, MPO, GLB1, DDX24,
KANSL1, PNMA2, ITIH1, RNF182, FCRL2, PELI2, RNASEH1, FOLR3, IFT54, DUSP28, ASB17, INPP5K, ARSK, AP1G1, CIAO1, GPX4, TLL2, SCRIB, UBP1, LNPEP, ZBTB7B, NR6A1, CITED2, TMEM25, ANP32B,
BOD1L2, P14, RPS6KC1, PAK3, HMGXB4, SENP5, SLC20A2, WEE2, CHEK1, AP1S2, DNASE1L2, TXNRD1, CD164, NAT9, CTAGE1, LTA4H, NEDD1, SLC1A2, IRAG2, RABIF, ATPAF2, NKD1, ANGPTL6, IHH, SH2B1,
SEC63, PWWP3B, DNAH6, SH3RF1, PGM1, EIF3D, RPS27, PDE4DIP, CLEC3A, COL3A1, BANF2, STRBP, NT5C1B, STPG1, ZNF169, EARS2, MARCHF4, TCF12, APOA5, RUVBL1, OR2M4, GPR15, ITGB4, TELO2, HDGF,
TOE1, ANLN, PEX13, ZNF385B, PBXIP1, PPP2R5A, FAHD2B, EIF4G3, SLC6A14, SORBS3, ADRA1D, PPFIBP1, CIB4, MPI, PFKFB4, LRTM2, ASB5, SFRP5, ZNF844, ELP3, ZRANB1, DLGAP2, ARIH2, TRPM8, ODAD2,
ERLN, GPBP1, TBC1D10B, KRT16, RAD9B, HMGCR, H2AC4, TRIM16, ARSB, RLIM, FASTKD2, SETD2, BIRC5, QTRT2, ESR2, EGFL7, TOP1MT, CEP192, ING3, AMY2A, DNASE1L3, RAB10, IGF2BP2, SYNCRIP, BCL2L10,
DEFB126, ANHX, BCAP31, KRAS, NR5A2, ZNF502, BCL2L14, SVEP1, FAM209A, MED31, RBM33, FAF1, BAG4, CATSPERD, OR4D5, NSDHL, HCLS1, PEX5, ESYT1, ZFP69, ACOT13, WWOX, RPL36, TTC38, B2M,
ZNF609, SLC35A5, PRDM15, SLC2A2, ADAMTSL5, DNAJC16, IZUMO4, GLDC, SPOCK1, ZFYVE28, SACK1G, TLK2, MTFMT, WDR81, CPNE3, ZNF431, ZNF816, INTS1, IRAG1, ARHGAP30, LRCH3, C10orf90, PSMC3, SH3PXD2A, ACADL,
NUBPL, PNRC2, PGLS, USP19, ERMP1, RBFOX2, GALM, G3BP2, GOLGB1, RANBP1, IDUA, NPL, VTI1B, MSRB3, PLOD2, HBA1, PPIL4, GLA, H2BC1, SBSN, ZNF184, TRAIP, C1QTNF9, GCC2, CCDC62,
LMAN2L, TLN1, KDM1B, SIGLEC7, CHSY3, SAR1A, ARG1, IGF2R, CACFD1, CDH3, LRRFIP2, TTLL10, OR6V1, VPS53, ZFPM1, SCUBE3, CEP70, RNF217, NCEH1, SLC2A1, LPAR6, PARP11, WNT7B, NT5C3B, PECR,
EVL, UBR1, GOLT1B, FAM89B, SEC61A2, ESCO2, IL2RG, BIN2, CEP57, TOMM34, NKIRAS2, DMRT2, POLB, GBA1, H3C6, TSPAN13, CSTF2, SLCO1A2, JAG1, BAG3, PLCD3, CNN1, SOX18, GALNT14, TTC21A,
DNLZ, COL1A1, CHAMP1, GMPS, TMED10, JOSD1, PEPD, HLA-A, PILRB, SNRPG, HLF, ACSM1, CTCFL, CDY2A, SCP2, EEA1, SIRT3, ADK, BST1, CCZ1, SESN2, TM9SF1, LAMA2, SLC22A23, ERP27,
PTDSS2, EMD, SLC9B2, ACTRT1, KIF12, PCGF5, MYL5, MSN, PSG6, ITGA4, SETD9, GNA12, FMR1, CCL3L1, PCDHB7, TYW3, AGAP2, SREBF1, PCYT1A, ISYNA1, KLF17, COX7A2, CTRL, LSMEM1, DUSP21,
SBF2, USP40, IPO5, ADSL, H3-5, ADH6, IGLL1, MPG, MAP2K7, LOXL3, SUDS3, WDR93, CYP11A1, KDM5A, CAPRIN1, ENTR1, MCUR1, PDE8A, KRT2, SSR3, HECTD3, IQCB1, ZBTB49, IPO7, DNAAF3,
LMLN, LGR4, CEBPZ, MET, NDUFAB1, RABL6, LINC02903, PDXK, FGG, TNPO1, IFT122, PTS, FTH1, PRM1, PPIE, CSDE1, ZBTB44, EDEM1, CFAP46, MED21, PARD3B, RPL9, H2AC8, C5orf15, CSNK1D,
IDNK, KAT6A, SLC22A7, A1BG, MSL2, RBBP9, CLDND1, KMT2D, DNAI1, COQ9, BUD31, PLEKHM3, DHRS1, NUP188, RABL3, ACO1, LGR6, TOMM7, SIT1, MAP7D2, MTMR1, EML1, WNK3, CD69, ITGA7,
LRRC55, GAB3, GJA9, TRIM28, GOLGA1, DOC2A, RORC, BAIAP2, TXLNA, TOM1, CDK18, LPXN, AK1, AP1B1, HSFY2, WIPF2, APEH, SCML2, NEDD4, AVPI1, GCAT, STAB2, FXYD1, FLII, PTPRA,
MRPL52, ASCC2, H3C12, MAN2A1, PNPO, NMB, IGFBP4, ATG2B, RAB11FIP3, CHFR, SEC23IP, MYOM3, FCHO1, DNAJB8, EFEMP1, ACTL8, H6PD, RASSF6, ODF2, PTGES, LRRC37B, TAB3, JUP, IGFBP3, OR7A5,
BBOF1, FYTTD1, SLC39A5, DECR1, KRT10, B4GALT1, ZNF628, PXMP4, CORO1B, BAP1, HNRNPAB, TIGIT, ACTN4, TMC1, LRRK2, PRR7, ELOA2, ACTL7A, MS4A6E, DOCK11, APOBEC4, IK, CYP2C9, RGPD1, COP1,
HS1BP3, HERPUD2, SLC19A2, MTA3, TBC1D22A, CERS3, TPRA1, SPATA20, TRIM56, SERTAD3, GOLGA2, DENND2B, DYRK1B, EEF1B2, DNAH3, GNAI3, ATG13, MGA, REEP6, ADH4, PLG, TXNL4A, FLVCR2, DRC8, TANK,
TESMIN, LRRCC1, DDR2, ARMH4, TOX4, SERPINC1, U2SURP, CLK2, SAFB, PI4KB, CCM2, GINS2, MAT2A, CCNDBP1, CHD1, RAB3D, SLC30A8, KLHL10, NAA38, WDR45, PDE1B, PCTP, RBM39, ERBB2, TMX3,
FARSB, CPT2, L3HYPDH, BLTP1, DIP2C, ESPN, ZNF480, SHMT2, NME9, XPO5, EMILIN1, YOD1, UGGT2, OPTN, CYP2E1, PPP1R14A, CAB39, HEG1, ZNF623, STARD10, LARP4, AKR7A2, PIGF, FXYD5, TNFRSF10A,
PPT1, ZFYVE1, UBE2I, UBE2J2, HSD17B2, ZNF514, IPO11, KCNF1, HAT1, ASAP1, OSBP2, CAND2, SLC22A1, ADI1, GMEB2, ALDH1A3, PHIP, RBP7, CECR2, TEC, NUP43, CYB5A, ESRP1, LRTOMT, GREM1,
FRAS1, WDR62, TPT1, HCK, FABP5, NUP62, IARS2, DNAH1, COL1A2, ZMAT5, EIF3J, NOP16, ENO2, BTC, GMFB, ITFG1, RPS27A, NPHP3, RNF40, ZDHHC1, LANCL2, SUSD3, PRKG1, RGS11, BIRC2,
GIMAP4, PLCL2, GATAD2B, ZNF701, FAM131B, SDCBP, MT1X, PEG3, PYGB, WNT2, PAX1, PDCD5, EFTUD2, PMVK, CCL22, IKZF1, UBAP1, TEX14, PXYLP1, PCMT1, NUPR1, PAPOLA, ABHD15, PRDX5, ZNF454,
AHSA1, FNBP1L, MORF4L1, NDUFS6, ZFP36, ADAM30, PLEKHG3, ZNF107, CCR2, AP1G2, ATPAF1, DCPS, ZNF672, SPATA22, PHF19, TCTN1, SMC4, H3-3B, CDC40, OAZ3, UGT2B15, PUS3, LPAR1, KCTD12, RFXAP,
ZSCAN2, RRAS2, SPC25, PIP4K2C, BCAR3, RABEP2, MTNAP1, ACAD9, ZNF44, NUCB2, NOTCH2NLA, NUCLEOLIN, PPL, DRAM1, WDR7, FBXL5, WNT7A, PRNT, LRRN1, PRPF40A, VPS35, ALKBH2, PLEKHM2, ANG, MEOX1,
RFWD3, ING4, SNX31, FAM234A, RPL26, ADPGK, ICAM1, SMC2, MTMR2, RNF167, BCOR, DDX11, MOCS2, PLA2G4C, SYNE2, CACNA1H, STIM1, HNRNPC, NAALADL2, ANPEP, FBXW4, OPALIN, TXNDC5, APOBEC3F, PPA1,
ZNF443, STK40, HMG20B, IGF1, SEC11A, CGAS, TATDN3, CRYZL1, TUBGCP3, PPP1R12A, TRIM2, GFRA2, DAPP1, MAP3K11, BANP, TFG, NUP88, CHIC1, ZNF678, CALM3, CDCA2, SDHAF3, VPS13D, ABCC5, NAPRT,
GOLIM4, SLAMF6, GET4, NDUFA1, UQCRH, FIS1, SGCE, VPS45, ZFYVE26, DKC1, STIP1, CBX4, SYTL1, B3GNT2, GSR, UNKL, KRT33A, DIP2B, SARAF, HERC1, CLN3, PLAAT2, RALBP1, ARHGAP31, GTF2I,
NPTN, LAMP1, ZNF525, FBN2, PTGR3, ZNF541, APPL1, KIF5B, LCP1, CNOT11, NOS1AP, AGBL2, ZNF433, NAT2, RAD52, SULT1A1, PLIN5, ANXA2, ACSL6, MYO18B, TSSK4, DMPK, HARS1, PTCD1, PDZRN3,
AP1AR, MARCHF8, TCIRG1, ZNF595, GPI, NAT1, LGMN, ZNHIT6, LPIN2, SIGLEC1, QTGAL, THUMPD1, ACTN1, KLHL25, ITPR3, OAS2, CCDC39, SPPL2A, RHNO1, KHK, HOOK3, ABCC6, GPR55, PDK1, PITRM1,
PKD1L1, XPNPEP3, PPP2R5C, ALDH9A1, TARS1, C4orf46, UGT1A6, IPO13, GNG11, ATP5F1C, RNF113A, JRKL, GPRC5D, CCNB2, H2BC4, DFFB, GPR157, DPP10, GZMB, RIPPLY3, PODNL1, UGT2B17, TBC1D10A, NBN, SPDYE3,
TDRD5, MNMIP1, A8K0M9_HUMAN, BCL2, OSBPL8, ZNF677, ANKRD26, FOXJ3, NHERF2, DAZ2, LRRC52, EFCAB10, G6PC2, SIK2, EPPIN-WFDC6, UBE2E1, CHCHD2, SPAG11A, IRF1, LIN7B, GSTA2, KRT6A, APOD, ATXN10, DLK1,
WAS, RMI1, KDM1A, CNOT10, ASRGL1, VIRMA, PGAP2, SF3B2, CCDC13, ZFYVE19, MTREX, SPATS2L, STAR, ZNF202, SCAF8, HYLS1, HUWE1, ODR4, KLHL22, ETV6, FURIN, TMCC1, RPL22L1, COMP, NUDT6,
GIMAP2, ACSM2A, TBX3, CENPA, KPNA3, ERBIN, ASPG, FAM161A, ZNF626, CEP43, MADCAM1, ARHGAP26, STOM, S100A2, SC5D, MAP3K13, ADAD1, DECR2, KAT2A, SPACA9, HNRNPU, SEMA4B, LY6E, PUM2, ZCCHC24,
ELMO2, ZCCHC14, DHX57, NOB1, EMILIN3, LAD1, PGLYRP2, PIGT, OR2A5, PRKCQ, CC2D1B, DNAJB11, KRCC1, MSR1, METAP2, CYP2U1, GATD3, AATF, AMER1, TMPO, DDX21, SELENOS, PCID2, PRPF39, PAPSS2,
MRE11, ZNF182, ACP6, IAPP, PIH1D2, SLC51B, RPP14, ZBTB8B, EIF3H, NUCB1, CAD, TARM1, USP12, ERG28, SMUG1, ESRP2, NFRKB, NKTR, ZNF611, METTL23, PTTG1, ZNHIT3, PPBP, SLC26A1, SPACDR,
ATAD2, GARS1, FOXRED1, PLPP3, CD1A, CCNG1, FAM9B, PTGES3, SYT16, C1orf56, CDC42EP4, ZDHHC19, TBC1D9B, RHEB, CYP3A5, CCDC9B, GRB10, SPZ1, PTPDC1, ELOVL2, PKN1, RBM19, ATP1A4, UGGT1, SLC10A7,
RUNX1, RHEBL1, RPL23A, STBD1, GRAMD1C, MDM4, PSG11, ZBTB21, BICD2, RUNX1T1, SKAP1, FBLN2, TMEM31, NRDC, ERCC2, MIP, ACRV1, ANXA7, AARS2, MASP2, PREX2, FOXA2, HBM, CCDC180, COQ10A,
IZUMO1, RPLP1, FKBP3, SLC25A39, ST6GALNAC6, TUT1, UNC5B, ARHGAP20, ITPRIP, HPX, ACADSB, SCG3, SEC14L1, CCDC146, CRHR1, ETFDH, NCOA6, TCEA1, SELENOH, MAGI3, TP53TG3B, NXF2, KLHDC7A, DIS3, NENF,
TGFB3, HIPK2, FAM111A, CFAP91, SDC4, GLCCI1, METTL2B, HMMR, TRPV2, TMEM43, FKBP5, CBFA2T2, IRX4, GOLGA8F, KIF3A, PCNA, PTOV1, IL17RE, ALKBH3, LYSMD4, KANSL1L, AMOTL1, RAB3IP, SPP2, RUSF1,
COQ7, HTR7, SLC2A5, DCBLD2, ZNF135, HNRNPF, PRPS2, SPAST, DNASE1, PURA, RBBP4, PEX7, NINL, CNTROB, SNU13, NOS1, PAPLN, SPSB3, NAGK, POC1A, STEAP3, RDX, PRKCI, ADSS2, CLN6,
KAZN, BID, TRIML2, CGREF1, COA6, RDH5, SHTN1, BRD9, UNC80, FCAMR, INS, NDUFV2, PHC2, RWDD3, SBF1, RDH16, TYW2, AVPR1A, REEP4, OXTR, SRSF12, ANKRD23, SLC4A4, LAGE3, KRT23,
AK9, WDR26, DMRT3, WDR24, NECTIN2, CPT1A, FNDC3A, PTPRR, RAP1GAP, NHP2, BTRC, IL1RAPL1, ZKSCAN8, CDIP1, CAPZA3, FARP1, TDRD10, TMUB1, CPD, CCSER2, GLE1, IL1RN, HSP90AA1, PI4K2A, BTD,
RNPC3, KCMF1, EFCC1, OSBP, DHCR24, NDUFS8, NDUFA9, METTL8, LATS1, UPF1, ZC4H2, FAM120A, ZNF230, RBM38, GPER1, PRKCD, PACRG, ASB4, TAF12, TXLNG, EPS15, PMAIP1, MYC, PRKDC, H2BC18,
TTLL3, TXNDC12, CENPB, NEDD9, ATXN3, SLC25A18, MTHFD2L, SUN2, S100A6, TBC1D7, AMZ2, FAM194C, KIFC3, RNF128, VAMP4, DEFB106B, CD47, SEC31B, SUN3, CCNL1, AKAP13, SNRPE, COQ3, ARRB1, HSPB1,
PDIA4, BFSP1, FBXL20, GET1, COMMD2, AKAP5, MIER1, LMF1, GCK, TRIM61, SMN1, MYCBP2, B3GNT6, HENMT1, COMMD4, ACBD4, NTHL1, CCT4, CXCL10, SLC36A1, TTC17, MANEAL, RPL10L, TERB1, VAPB,
BRCA1, LDAF1, PNMA1, NFATC2, FBXL15, STX2, RNFT2, MCMDC2, PSMB7, PADI2, KCTD9, SPINT2, SVOPL, WBP4, STRAP, MYOCD, PHF2, PDIA2, UROS, SLC30A2, SPP1, AZI2, SUB1, PBX2, ABCA8,
THEM6, SAXO4, ATP2A2, SMAD3, SAMHD1, KATNAL2, AURKA, REP15, HEXIM2, KDM2A, TPD52L1, OR8D2, CTRB2, ZNF565, PSMD8, FAM107B, SLX4, TCAF1, MST1L, PRSS8, HRC, NXN, NCLN, SLC25A30, PRNP,
PCSK4, DEF6, OGN, PLEC, TSHR, SLC35D4, DPEP2, CYTH1, LGALS9C, ZHX3, SOFU1, BMP5, FAF2, ACAD11, PLN, ERI2, BACE1, CRYBG3, PRG2, SUN1, IL18R1, SLC27A2, USP36, PSMF1, ASPH,
MYD88, PRELP, SCG2, GTPBP1, CYB561, ZNF334, PMPCB, NDUFAF5, CRISPLD2, DPT, PTGFR, SPAM1, SCARB1, CIMAP3, NEIL1, ATP2B4, CCL25, MARCHF10, DYNC2I1, PMP2, SNAP29, SAMD1, ZNF571, SLC4A10, MESD,
SPACA3, KRT13, PTP4A1, REXO4, IDE, RALGAPB, HELLS, SNRNP70, ITGB5, CCDC22, SNF8, DDX47, SPI1, WBP2NL, POPDC1, PCYOX1, VMO1, DRC7, DHX30, WDR46, CCL27, INO80, TMEM97, OR8B8, WFDC1,
ELMOD2, SMAD4, RELN, PPP2CB, FIGNL1, RLN2, OR5L2, UBA7, SPEN, PDGFB, KIF27, EVA1A, ATP2C2, SYTL4, TAGLN2, HLA-DRB5, UBXN2A, WDR77, MS4A4A, SPATA31E1, HTRA3, NSD3, RNF185, ANKRD13A, GNG12,
RPLP2, CCDC47, ORAI1, SLC25A32, DGAT1, CETN1, GOLGA7, CLCN2, PDHB, ETNK2, SLC16A9, ZNF875, ZNF653, CCIN, RIC8A, ASB7, PODN, SPATA2, SPPL3, RAB6A, ARID2, DPF2, RTKN2, SAA4, PARP12,
DRD5, UBE2Z, NOMO2, KCND1, CXCR3, PRR12, OSBPL5, SLC35B3, NSFL1C, MEF2D, RBBP8, EXT2, BCAR1, NMT2, FILIP1L, ANXA6, FCN2, GIGYF1, RNF213, ZNF823, C1QTNF7, PARM1, AEBP1, E9PJC4_HUMAN, SMG7,
KCNK6, ATOX1, ATG16L2, ARMCX4, COASY, GMPR2, TLCD5, CRISPLD1, SLC27A3, BIN1, SH3BP5, HAVCR2, UGT2B4, FAM156B, SMIM3, SRCAP, SMIM12, COX6B1, NCAM2, ARHGEF26, PAXBP1, NID1, PLPBP, SCFD1, KYNU,
DMRT1, FBXO2, YAP1, NDST2, NUMA1, SEPTIN11, ZNF383, GPC5, CCL23, PDIA6, RBL2, IGFBP1, ERVW-1, ELOC, SAMD4B, ARFGEF1, DCAF11, SMC6, SEC16B, SPATA31B1P, RCC1L, MED13, TAF7L, COQ8B, GSTT2B,
NPPB, PIK3AP1, OMA1, MTARC1, OR5A2, CBY2, COL14A1, PCCA, PIGN, ITPRIPL2, CUL5, NPRL3, RNF121, ZNF547, CLCN3, USP14, COPB2, ST7, DIPK2B, MTHFS, SLC22A11, GPS2, PITPNM2, CFAP410, PTPN11,
DEFB128, ZNF347, ZBTB8A, POLR2F, MYL1, STOML2, HINT1, RPL6, FAM209B, TSPYL1, APCS, GPR180, NBAS, PGC, HUS1B, HCFC1, CFHR1, ANKRD49, ODF2L, SERPINA6, CYP27A1, MACO1, EPPIN, PLEKHB2, HYDIN,
GNA14, VRK1, ATP6V1D, USE1, RNF4, HNRNPDL, CYP2C8, TMEM54, PAPOLB, TMEM131, SGSH, FGD5, EIF2AK3, ADGRF4, ACD, E2F7, GYS1, MMACHC, MORC1, FSCB, ZNF483, C9orf57, ME2, PDIA5, DDX56,
SNN, NDUFS1, NUP98, GDA, FRMD4A, SENP2, PEX11G, HECTD1, CATSPER1, CD46, MCTP1, CFAP20, TAF15, CHCHD4, FRYL, SLC17A1, PDE11A, MPZL1, CLEC1B, KCNN4, EEF2K, OR5H1, CNOT8, ZBTB32, RILP,
MCMBP, CCDC88A, RAD21, PCBP1, MTIF3, GCGR, AKTIP, MUC1, SSB, ATP8B2, PELO, CEP63, GRID1, RC3H1, DDRGK1, PPP1CA, ATM, GBGT1, ZEB2, GARIN2, BLVRB, SSH3, NUP205, RPP30, ECH1,
DNAAF6, VRK2, MMAB, INO80D, CASP1, TBX6, EGLN3, DMRTA1, CHMP4A, SNAP91, PEX5L, UPP1, NOTO, ZNF24, GLP1R, CTNNBL1, TMX1, ATP13A1, PUS7L, IGSF1, ADAMTS7, COQ5, VWA1, SPINK1, OGT,
PGRMC1, NCKAP1L, CRB3, CDO1, SPDEF, MYL7, RNF17, CDK5RAP2, CPSF7, VAPA, CCNH, ACBD3, NOS3, CRAT, RAB11A, FCER1A, UXT, HNRNPA1, TRMT44, TNFSF13B, SGF29, MLPH, KLRC2, VWA8, LARP7,
CYTH2, RBM22, ATP8B3, MED25, KMT2A, HORMAD2, MSLN, CAPZA1, DPY19L3, OR5A1, ACLY, RND2, CLOCK, HOXB7, CAP1, CDK8, FOLR1, ABI1, CRACR2B, UBE2E3, CAMK1D, NUB1, PLCH2, MANF, ECHDC2,
HAAO, SLC15A3, SLC66A2, MUM1, SLC4A9, KHDC4, CXCR4, MRM3, CLTB, MLF2, ANKRD6, ABCA1, NMRAL1, H2AC25, P2RY14, LYVE1, TAB1, ZNF324B, SETDB1, PRKACA, SLC11A2, CDR2, LRBA, PIEZO1, YTHDF1,
TRIM22, NPNT, NOL8, PLEKHA7, MTX1, FOXL2, PHF20L1, PITPNA, RASL12, VDAC2, NDUFB11, GFPT2, TTR, CCT6A, CTNNB1, TESPA1, HNRNPD, TM7SF2, ZCCHC4, BAZ2A, DYNLRB1, COLQ, POTED, OR4C13, CHMP1A,
MBD2, FSAF1, EEPD1, PRRG4, ABCC11, ADAM19, SCNN1D, ZBTB3, SLU7, ZC3H13, HELZ, EEF1D, DDX18, CENPC, TDRKH, SLC25A27, SMPDL3A, TNFSF14, SRSF5, GOT1L1, COX20, TMEM255B, H4C6, EIF2B3, PPP2R1A,
BMS1, LYZL6, USF3, USP8, PDE9A, PRMT5, ARMC12, PROZ, MORC4, ARMCX3, UNC13D, TERF2, GABPB1, TSSK3, DDX42, PERP, FRZB, ACSM6, PRKD1, PARS2, FATE1, HEXB, SDHD, GIPC2, CCAR2,
FLRT2, GRB2, SLC25A17, SLC41A3, RGL4, LEMD1, L1CAM, ZNF407, ODAD3, ZDHHC23, TBC1D10C, TMED4, RCN2, BEX1, OR52N5, ACTL9, MAN2C1, RNF5, FBXO24, PLCG1, RHBDD1, ZNF221, PITHD1, NDUFB7, SH3BP4,
FGD4, RTN1, KRTAP21-3, PELI1, GOLGA4, ECM2, UTRN, ERGIC3, SPN, DDI1, GGT6, ERMAP, ATF7IP, RPS6, SUPT4H1, GATAD2A, PEX14, ATN1, SLC30A3, CPS1, GSTO1, NRG1, CMTM4, ACAT2, BCHE,
ANAPC11, APEX1, INTS3, FOXJ1, PLAC9, ATP2A3, NID2, FKBP8, ANO6, TNIK, DNAL4, CHURC1-FNTB, RPS8, GFUS, RHOF, USP44, SCGN, CCNK, FOXN1, SUFU, SLC31A1, TPM3, FBXO38, ADORA2A, H3-4,
DNAH2, TLE3, RBM26, ADA, C19orf12, FAHD1, ITLN1, DICER1, CASR, CDK19, AKAP1, CACNA2D1, PM20D1, RXFP4, DCAF7, ABHD12, C2CD2L, PPP1CC, PXT1, AP1M1, HSD17B13, DIABLO, COPE, PREX1, TNFSF4,
RPS3, CSNK2A2, ZNF592, GPBP1L1, FCER1G, MBD6, ITGA11, KIF4A, APCDD1, SCYL3, FLYWCH1, SOX6, ARHGEF3, AKAP12, NCOA7, RAPGEF1, GLUD2, NKRF, INSIG2, HSD17B10, RCSD1, HS2ST1, NRROS, IL1RAPL2, CLDN5,
CSTA, OPA1, DAW1, ACVR2A, SDS, FGFR2, HOOK1, OFD1, TMED9, ANKRD17, CARF, PHF3, STARD9, TC2N, GPATCH11, CYP4A11, OR10AD1, HHAT, METTL1, FUT5, MIEF2, RMDN2, GSTT2, YWHAH, GDI2,
DDI2, DNAJC8, RBM11, RRN3, ATP5ME, N4BP1, SUV39H2, SMC1A, ZNF501, COPS6, TXN2, LCN2, BBX, UTP18, CBR4, BEX3, OR10J5, REG1B, FXR2, LGALS1, TCF7, FERMT3, HMGB1, UGT1A1, SULT4A1,
ANP32E, FFAR3, SHISA4, ZBTB39, PYGL, OGDH, ZRANB3, CRY1, TMEM204, TNFSF11, DNAH8, NPY, USP43, GLOD4, SNRPA, DCT, DNM1L, INTS13, PLIN2, GORASP1, CIRBP, HSPA4L, RBM6, B3GNT7, ZNF75D,
UBA2, GPN3, RBP4, ZNF474, ZNF627, ZNF470, KLF7, COA4, PIK3IP1, PIGP, CLTC, MTR, ANAPC7, KMT2E, MOB1A, SLK, SERPINE2, GIMAP8, PTRHD1, SH2D3C, PSMC4, EMC4, COA5, NOG, ZNF620,
TRAPPC11, ITPR1, LYZL2, ICOSLG, GPR179, AKT3, GRB14, AGR2, TMPRSS2, TBX21, S100A9, PKD2L1, NAV1, IRF4, DAG1, SRSF2, BCCIP, UHMK1, PRKAG1, SURF4, DLGAP1, NACA, RBM44, MVD, PSG4,
PIAS1, ABCB4, FOXK2, OSBPL9, ZNF92, AHSG, PRKN, SUMF2, CHAD, LTBR, CDADC1, NIPA2, ZNF692, GPR132, MMS22L, GPR183, SCAI, GALNT7, TNFRSF10B, GLRX, LY86, ZNF185, SH3KBP1, ARPC2, COX5B,
ZBTB35, UNC119B, C8B, NCAM1, ARSL, TPRG1, TES, CAMSAP1, WDR1, F3, DIP2A, BRWD1, IMP4, ZNF177, CABS1, HDHD5, SOX5, PROC, VSNL1, DTYMK, SUMO2, RPL7, CYB5R2, TSHZ2, CLEC12B,
GIPR, NR2F6, CAPN11, TMEM200B, TSPYL5, MINDY3, RNF10, TUBGCP2, SERPINA3, MPV17, ADORA3, CLC, NUDT2, GALK1, NECAB3, ZMAT4, TRIM37, CTBP1, GOLPH3, ASB14, PCNX4, CD9, ARHGAP27, CLPTM1L, GJB6,
NEK3, FRMPD1, MAGI1, C1RL, DEDD, ZNF225, CYP20A1, OTUB1, POU1F1, ARL15, PRSS57, HNRNPA3, TRA2A, HDHD3, USP18, SLC9B1, HPRT1, SLC25A36, PTPRZ1, TPM4, NAA40, LAMP5, NME1, MED29, CHID1,
PBX4, TOPAZ1, PRPF40B, ZMYM2, COA3, RPL30, STK39, F13B, EYA4, ACR, STK16, VTI1A, IQSEC1, TBC1D14, TMSB10, SYBU, DOCK6, GNAI2, CLASRP, BNIP3L, REM2, CERT1, ASB9, CD248, MYORG,
FBLN5, L3MBTL4, APLF, CPSF2, SET, ATG4C, SPRED3, NEURL1B, MRPL10, GIT2, LIMK2, OR52K1, CHPF, SIK3, NIPSNAP3A, TRIM65, DGKE, TMEM41A, GAPVD1, TGM4, CTSC, MMP15, GFI1, STARD5, SCFD2,
RGL3, PDCL3, DOCK1, SLC25A2, NCOA2, MTMR9, TTLL9, SYCE2, CAPG, RFX5, PTPN21, EEF1AKMT2, LARP6, DIPK1C, DAPK1, YWHAG, PPIB, TMEM138, SOHLH2, DOK3, ZNF512, ARL13A, PLAC8, GRK4, ADAM29,
CEACAM5, MAPT, RMP64, H2AC1, BKGD, TLK1, ZP2, NDE1, LCA5, CRAMP1, TASOR, MARCHF6, LANCL1, GARIN3, ZMYM6, KIF1B, TBC1D4, CYP27C1, NDUFS5, TSPAN12, POLL, APBA3, DIDO1, OR1C1, ELMOD3,
MMP19, ERI1, NUCKS1, PRRT2, RPL35, SCAMP2, FBL, HIF1A, RNFT1, AKR1A1, NPHP4, BMI1, SORL1, CREBRF, EAF1, EPN2, PIK3C2B, HYPK, PFKL, DNAH7, NES, ZFY, FAT2, GAMT, TCF21,
STAMBP, SNX14, CA5B, NOP53, TMF1, RER1, MAOB, CYP2C18, CMC4, ST8SIA6, ACSF2, OGFRL1, NHERF1, UBE2E2, SLC16A7, KAT5, EDF1, TBC1D17, EEF1A1, PKD2L2, ABLIM3, DDX1, HOXB4, MB21D2, DDX20,
PABPC4, ELANE, NOC2L, DPP4, HERC6, GLUL, DMAC1, MTX2, TMEM100, DERA, SLC46A3, MCM10, SYNE1, OSR1, MAN2A2, KLK6, FBXL22, FNDC1, LHCGR, DCAF4, PPP1R8, REN, UAP1, TK2, NEIL2,
PMM2, SLC52A3, RLIG1, TNFAIP3, HRG, TOP3A, SIKE1, CD4, NFAT5, TBC1D16, TMEM182, FBLN1, SRFBP1, KNTC1, RNH1, TP53I11, TLR5, ADAMTS13, AKT1, LETM2, DIAPH3, EML5, WNT10A, THY1, SLCO6A1,
DDOST, A1CF, KLK1, SUPT3H, PLAGL2, PLEKHA1, PPP2R2A, ATP5PB, HBZ, DCTN1, NMT1, RBM5, SRSF10, CES2, BTBD2, CCNO, TM2D2, FAS, GGA1, MAGEH1, AS3MT, POLR1A, MATK, NBPF15, NDUFA5,
VAMP7, NICN1, THOP1, LTBP1, MTG1, VDR, SNX15, TUFM, BCL2L12, FCRL3, UBXN7, ATRX, CDHR2, BTF3, ALDOC, HPSE, ZNF165, NQO1, BPNT1, NNT, RARS1, ZNF550, PHLDB1, RAB18, FMR1NB,
TPPP, MOSPD3, NUDC, SCAF1, DMGDH, FXYD3, AREL1, DRC4, H3C7, SND1, COL17A1, SPRED2, CADM1, TESK2, CGN, CSTF1, FHL1, KIF6, MVB12A, ATP8B1, PAAF1, PRKAR1A, ZNF730, GFPT1, E2F4,
FOXK1, P2RY4, RRP7A, GNS, DNAAF1, TRAF5, NUF2, CCL20, TLCD3B, MRTFB, TNK1, SLC16A1, TBC1D32, CCDC90B, KPNA6, AGPS, ZC3H15, PPM1G, MMRN1, NT5DC1, SMC1B, UNC50, VNN1, DDX3X, EIF3G,
COIL, ILKAP, TMC2, NAIF1, TGFBR1, RIC8B, NOP58, NDUFAF2, SPAG9, PAK1IP1, LDLRAD3, SPMIP9, OR1E1, SNX29, ARID1B, ZHX1, ATIC, ARHGAP44, TBC1D3F, MICALL2, SIRPD, NOP14, PIGK, CA3, ZNF19,
MAP7D1, USPL1, GFM2, BCL2A1, EPHX2, ZBTB33, DNAJA1, ANXA4, MCM3, ABI3, CHPT1, OSGIN1, HIPK4, LRRC19, EXOC3L2, C3orf52, TRAM1, VSIG10, STT3A, OS9, FNDC7, BCAS4, CCT7, ZNF555, HARS2,
KIF16B, PSME3, B3GALNT2, NUP153, MYH9, PPY, WDFY3, LAMP2, PLA1A, BMPR1B, GNG2, DBN1, FECH, UCHL5, TRIML1, OR4M1, PARP10, SLC44A2, TDRD3, TSPAN8, ACTB, BDH1, TBC1D3B, THOC5, PIN4,
SSX2IP, ZNF444, TMEM107, PDCL, CLCC1, GARIN4, SLC25A37, NKX3-1, PDS5B, CLGN, CIP2A, LIMS3, KRT4, INTS6, TP53BP1, CUL3, NLRC4, UBE2L6, SRSF7, CCNI, DENND4C, CHCHD3, ZFX, DGKG, H1-3,
AKR1B15, E7EQL1_HUMAN, SCPEP1, MICB, CCDC88B, KIF7, ARHGEF5, DDHD2, RPL31, HK3, PDGFC, CLEC10A, FEZ1, TAFA5, HPSE2, IL22RA1, ZFYVE27, DNAJC3, GP1BB, GSK3A, PTPRF, SPACA5B, WWTR1, GPT, RPS29,
SENP1, MPP7, HTATSF1, PPARGC1A, ANKRD28, ATP13A3, LHB, OVCA2, OBI1, XBP1, ZNF346, TIMM50, BCL2L2-PABPN1, TMEM87B, DCAKD, PPP1R15B, ZFYVE9, TGIF2LY, MATN2, RABGEF1, SRSF1, CFHR5, HAVCR1, METAP1, TMEM38A,
EFCAB5, SPINK8, UBE2D4, YWHAE, AHCYL1, AKT2, APOOL, SPATA7, TMEM254, ME1, HAO1, GGT1, RTCB, ZNF524, STAT1, CSTF2T, NAXE, AGXT, DCAF13, COL6A2, APCDD1L, GTF2F1, EXOC3L4, DCXR, TBC1D24,
ZMAT2, GNPDA1, F12, FAXC, IARS1, KLRK1, ANXA5, SCRN1, PDHA2, GALNT6, ZNF251, NPPA, CMTM8, SAXO6, MYBL2, HAL, SEPTIN1, SKAP2, KNL1, ATP1A3, EIF1AX, STAB1, UBE2R2, BCAP29, USB1,
ZNF398, TMEM14B, ABCC1, RBMX, CTNNA2, VAMP3, RETREG2, PGAP4, NTMT1, DDX51, ARPC3, SRRT, EDN1, WSCD2, RNPS1, GANAB, PABPN1L, ITPKC, KIF22, PLA2G1B, ACAT1, ARHGDIB, TF, PCDHB8, AFDN,
TRIM42, COG2, ARHGEF11, SLC35A1, OR4M2, NPC2, KRT10-AS1, INTS10, EVI2A, PIWIL1, TSPAN4, CISD1, NRN1, REXO1L1P, COPB1, NLGN4Y, PRELID3A, MAP10, DCP2, PLA2G15, ECI2, GTF2H3, IVNS1ABP, CDK13, OCLN,
PRKCSH, TMC5, ARF5, CTH, N4BP3, TMEM51, SCGB2A1, NXF2B, POM121, ADRA1A, MAN1A1, EFNB3, KHDC3L, NFKBID, C1orf198, KY, SNTA1, TLL1, AMBRA1, MAEA, CIZ1, ARHGAP35, MED22, FN1, MT1G,
ANXA8L1, SSRP1, RPRD1A, CLPS, RGPD2, GNA13, PRKAR1B, DNAJB12, CARD19, RPS27L, HDAC10, DHRSX, RSPO2, RPL32, SSR1, SAP18, ZNF839, ABCC8, SLC25A31, DEK, VPS51, MCM8, EPHA10, KIAA1549, HAS1,
LBP, ZBTB5, FOXA1, CRTC2, AGTR2, ATP5PO, ZNF219, MOV10, PRKAG2, CDC50CP, ESRRB, TAGAP, SACK1H, UBXN6, ABLIM2, TMEM42, KAT7, KANK2, PRSS1, IFT57, NIPBL, NDUFAF1, ATG2A, MRPL4, RNF144A,
IFT43
